GO term: phosphatidylinositol-4-phosphate binding
Species: Macaca mulatta
Database: Gene Ontology annotations
Description: Binding to phosphatidylinositol-4-phosphate, a derivative of phosphatidylinositol in which the inositol ring is phosphorylated at the 4' position.
Identifier: GO:0070273
Parent terms: is a anion binding; is a phosphatidylinositol phosphate binding
Aspect: molecular function
Evidence codes: IBA biological aspect of ancestor; IEA electronic annotation; ISS sequence or structural similarity

Genes annotated directly (8):
- GOLPH3 (golgi phosphoprotein 3): enables, IEA; IBA
- GOLPH3L (golgi phosphoprotein 3 like): enables, IEA; IBA
- GSDMA (gasdermin A): enables, IBA
- GSDMC (gasdermin C): enables, IBA
- GSDMD (gasdermin D): enables, IEA; IBA
- NLRP3 (NLR family pyrin domain containing 3): enables, IEA; ISS
- PLEKHA5 (pleckstrin homology domain containing A5): enables, IBA; IEA
- SESTD1 (SEC14 and spectrin domain containing 1): enables, IBA; IEA

Genes annotated directly: enables, IEA (16):
PLEKHA8, DAB2IP, RS1, PLEKHF1, RUBCNL, JPH2, PLEKHA3, SH3PXD2B, OSBPL5, ARFIP2, PLA2G4E, ARFIP1, LANCL2, PLA2G4A, OSBPL8, OSBP
